Amino Acid Metabolism, Inherited Disorders
Homo sapiens, DisGeNET, all sources

UMLS: C0750905
Class: Disease or Syndrome

Score 0.3 or more (13):
- AHCY (adenosylhomocysteinase)
- ARG1 (arginase 1)
- GAMT (guanidinoacetate N-methyltransferase)
- GCLC (glutamate-cysteine ligase catalytic subunit)
- MAT1A (methionine adenosyltransferase 1A)
- ALDH6A1 (aldehyde dehydrogenase 6 family member A1)
- PRODH (proline dehydrogenase 1)
- PSPH (phosphoserine phosphatase)
- XPC (XPC complex subunit, DNA damage recognition and repair factor)
- SLC7A7 (solute carrier family 7 member 7)
- SECISBP2 (SECIS binding protein 2)
- EIF2AK4 (eukaryotic translation initiation factor 2 alpha kinase 4)
- D2HGDH (D-2-hydroxyglutarate dehydrogenase)
